Organism: Dictyostelium discoideum
Source: Gene Ontology annotations
Aspect: molecular function
Evidence codes: EXP inferred from experiment; IBA biological aspect of ancestor; IEA electronic annotation

Genes annotated directly (2):
- glud2: enables, EXP PMID:1952936; EXP PMID:33476647; IEA; IBA
- glud1: enables, IBA; IEA

GO term: L-glutamate dehydrogenase (NAD+) activity
Catalysis of the reaction: L-glutamate + NAD+ + H2O = 2-oxoglutarate + NH4+ + NADH + H+.
Identifier: GO:0004352
Parent terms: is a L-glutamate dehydrogenase [NAD(P)+] activity
